negative regulation of sensory perception of bitter taste
Gallus gallus, Gene Ontology annotations

Any process that stops, prevents or reduces the frequency, rate or extent of sensory perception of bitter taste.

Identifier: GO:1904661
Synonyms: down regulation of bitter taste perception; down regulation of sensory perception of bitter taste; down-regulation of bitter taste perception; down-regulation of sensory perception of bitter taste; downregulation of bitter taste perception; downregulation of sensory perception of bitter taste
Parent terms: is a negative regulation of nervous system process; is a regulation of sensory perception of bitter taste
Regulates: negatively regulates sensory perception of bitter taste
Aspect: biological process
Evidence codes: IMP mutant phenotype

Genes annotated directly (1):
- RBP (riboflavin binding protein): involved in, IMP (has participant quinine) PMID:17167172
